Organism: Xenopus tropicalis
Source: Alliance of Genome Resources disease annotations
Evidence codes: IEA electronic annotation

Associated genes (1):
- parn (poly(A)-specific ribonuclease): implicated via orthology, IEA based on PARN (Hsa)

Disease: autosomal recessive dyskeratosis congenita 6
A dyskeratosis congenita that has material basis in an autosomal recessive mutation of the PARN gene on chromosome 16p13.12.
Identifier: DOID:0070024
Synonyms: DKCB6
Parent terms: is a Autosomal Recessive Dyskeratosis Congenita
